GO0003887 dna directed dna polymerase activity
Mus musculus, miEAA, miRWalk GO mature

microRNAs (12):
mmu-miR-133a-3p, mmu-miR-15a-5p, mmu-miR-17-5p, mmu-miR-1a-3p, mmu-miR-206-3p, mmu-miR-26a-5p, mmu-miR-301b-3p, mmu-miR-30e-5p, mmu-miR-324-3p, mmu-miR-340-5p, mmu-miR-362-5p, mmu-miR-7b-5p
